Curated Gene Ontology annotations of one organism
Evidence codes: EXP inferred from experiment; IDA direct assay; NAS non-traceable author statement

endopeptidase inhibitor activity (molecular function, GO:0004866)
- P0DRK5 (Bradykinin-potentiating peptide 10c): enables, IDA PMID:26770072
- P0DRK4 (Bradykinin-potentiating peptide 11c): enables, IDA PMID:26770072
- P0DRK6 (Bradykinin-potentiating peptide POL-236): enables, IDA PMID:26770072
- P0DRK7 (Bradykinin-potentiating peptide 7): enables, IDA PMID:26770072

heterotrimeric G-protein binding (molecular function, GO:0032795)
- P85025 (Bradykinin inhibitor peptide): enables, IDA PMID:16277978

receptor antagonist activity (molecular function, GO:0048019)
- P85025: enables, NAS PMID:16277978; enables, IDA PMID:16277978

toxin activity (molecular function, GO:0090729)
- P0DRK5: enables, IDA PMID:26770072
- P0DRK4: enables, IDA PMID:26770072
- P0DRK6: enables, IDA PMID:26770072
- P85025: enables, IDA PMID:16277978
- P0DRK7: enables, IDA PMID:26770072

venom-mediated suppression of bradykinin-dependent vasodilation (biological process, GO:0140163)
- P85025: involved in, IDA PMID:16277978

venom-mediated vasodilation via suppression of angiotensin maturation (biological process, GO:0140166)
- P0DRK5: involved in, IDA PMID:26770072
- P0DRK4: involved in, IDA PMID:26770072
- P0DRK6: involved in, IDA PMID:26770072
- P0DRK7: involved in, IDA PMID:26770072

extracellular region (cellular component, GO:0005576)
- P0DRK5: located in, IDA PMID:26770072
- P0DRK8 (Bradykinin-potentiating peptide 13a): located in, EXP PMID:26770072
- P0DRK4: located in, IDA PMID:26770072
- P0DRK9 (Peptide 9): located in, EXP PMID:26770072
- P0DRK6: located in, IDA PMID:26770072
- P85025: located in, EXP PMID:24211403; located in, EXP PMID:26770072; located in, IDA PMID:16277978
- P0DRK7: located in, IDA PMID:26770072
- Q9PSN3 (Thrombin-like enzyme bilineobin): located in, EXP PMID:8470131; located in, EXP PMID:7726578

Organism: Agkistrodon bilineatus
